DNAJC18 (Homo sapiens): relations recorded in curated interaction databases

DNAJC18 interacts with ABCA2 (BioGRID) [PMID 33961781]; ADCY9 (BioGRID) [PMID 33961781]; ADGRG5 (IntAct/BioGRID) [PMID 28514442, 33961781]; ANO4 (BioGRID) [PMID 33961781]; BAG2 (BioGRID) [PMID 33957083]; BAG5 (BioGRID) [PMID 33957083]; CCNE1 (BioGRID) [PMID 35271311]; CCNF (BioGRID) [PMID 36114006]; CHRNA10 (BioGRID) [PMID 33961781]; CHRNA4 (BioGRID) [PMID 33961781]; CHRNA9 (IntAct/BioGRID) [PMID 26186194, 28514442, 33961781]; CHRNB1 (BioGRID) [PMID 33961781]; CHRNB2 (BioGRID) [PMID 33961781]; CHRND (IntAct/BioGRID) [PMID 28514442, 33961781]; CHST6 (IntAct/BioGRID) [PMID 28514442, 33961781]; CNGA4 (BioGRID) [PMID 33961781]; DGCR2 (BioGRID) [PMID 33961781]; DNAJB1 (BioGRID) [PMID 33957083]; DNAJC7 (BioGRID) [PMID 33957083]; DNMT1 (BioGRID) [PMID 33957083]; EIF2D (BioGRID) [PMID 35271311]; FSHR (IntAct/BioGRID) [PMID 28514442, 33961781]; GABRA6 (IntAct/BioGRID) [PMID 28514442, 33961781]; GABRD (IntAct/BioGRID) [PMID 28514442, 33961781]; GABRG2 (IntAct/BioGRID) [PMID 28514442, 33961781].
DNAJC18 interacts with GANAB (BioGRID) [PMID 33957083]; GRAMD1A (BioGRID) [PMID 33957083]; GRIN2A (BioGRID) [PMID 33961781]; GRPEL1 (BioGRID) [PMID 33957083]; HDGFL2 (BioGRID) [PMID 33957083]; HSP90B1 (BioGRID) [PMID 33957083]; HSPA2 (BioGRID) [PMID 33957083]; HYOU1 (BioGRID) [PMID 33957083]; IL27RA (IntAct/BioGRID) [PMID 28514442, 33961781]; KCNA2 (BioGRID) [PMID 33961781]; KCNA5 (IntAct/BioGRID) [PMID 28514442, 33961781]; KCNS3 (IntAct/BioGRID) [PMID 28514442, 33961781]; KIF23 (BioGRID) [PMID 31586073]; KLC1 (BioGRID) [PMID 33957083]; LHCGR (BioGRID) [PMID 33961781]; LMAN1 (BioGRID) [PMID 33957083]; LMBR1L (BioGRID) [PMID 31073040]; LRP3 (BioGRID) [PMID 33961781]; LRPAP1 (BioGRID) [PMID 33957083]; LRRN2 (IntAct/BioGRID) [PMID 28514442]; MARCHF4 (BioGRID) [PMID 32614325, 33961781]; NMUR2 (IntAct/BioGRID) [PMID 28514442, 33961781]; NUP210 (BioGRID) [PMID 33957083]; OR10H1 (BioGRID) [PMID 33961781]; OR10H2 (BioGRID) [PMID 33961781].
DNAJC18 interacts with P4HB (BioGRID) [PMID 33957083]; PAPSS2 (BioGRID) [PMID 35271311]; PCDHAC1 (IntAct/BioGRID) [PMID 28514442, 33961781]; PDE3A (BioGRID) [PMID 33961781]; PDIA3 (BioGRID) [PMID 33957083]; PDIA4 (BioGRID) [PMID 33957083]; PRKCSH (BioGRID) [PMID 33957083]; PTCHD3 (BioGRID) [PMID 33961781]; PTGIR (IntAct/BioGRID) [PMID 28514442, 33961781]; RXFP1 (BioGRID) [PMID 33961781]; SGTA (BioGRID) [PMID 33957083]; SIDT2 (BioGRID) [PMID 33961781]; STUB1 (BioGRID) [PMID 33957083]; TCIRG1 (BioGRID) [PMID 33961781]; TGOLN2 (BioGRID) [PMID 35696571]; TLR9 (BioGRID) [PMID 33961781]; TMEM33 (BioGRID) [PMID 33957083]; TMEM63C (BioGRID) [PMID 33961781]; TMPRSS3 (IntAct/BioGRID) [PMID 28514442, 33961781]; TTYH1 (BioGRID) [PMID 33961781]; ZNRF4 (IntAct/BioGRID) [PMID 28514442, 33961781].